Divergent ionotropic receptors (IR-DIV)
Drosophila melanogaster, FlyBase gene groups

Identifier: FBgg0000142
Parent terms: subgroup of Ionotropic receptors (IR)

Members (42):
Ir100a Ir10a Ir11a Ir20a Ir47a Ir48b Ir48c Ir51b Ir52a Ir52b Ir52c Ir52d Ir54a Ir56a Ir56b Ir56c Ir56d Ir60b Ir60d Ir60e Ir62a Ir67a Ir67b Ir67c Ir68b
Ir7a Ir7b Ir7c Ir7d Ir7e Ir7f Ir7g Ir85a Ir87a Ir94a Ir94b Ir94c Ir94d Ir94e Ir94f Ir94g Ir94h
